# ZNF445 (zinc finger protein 445)

Organism: Homo sapiens
Source: ChEA3 tissue library, muscle
Content: genes co-expressed with the factor in samples of this tissue

Co-expressed genes (300):
ZNF793, NOPCHAP1, RP11-124L9.2, RPAP2, ERVW-1, KLF8, SSTR2, HELB, C12orf76, C4BPB, ZNF506, FGF13, SLC14A2, ATP9B, CCDC30, CTD-2554C21.2, CCDC125, SZT2, SLC35E3, HINFP, ZNF493, ZNF562, SLC27A5, ATXN3, CYB5R5,
AKR1B15, RP11-307A17.2, SLFN12L, CYP3A5, RPS6KA5, HLA-DQA1, FRK, RP11-111M22.2, KIR3DX1, PDE6A, KIAA1328, ADAMTSL3, ZNF26, RP11-169L17.3, RP11-455G16.1, TPH2, DPY19L2P2, FAM241A, CDKL5, FSIP2, IKZF3, RASEF, FAM228B, STK33, ZNF519,
GSTO2, FAM47E, AC008072.1, RDH16, INTU, RP11-10O17.1, TMEM236, MCF2L2, OLA1P3, KYNU, GLB1L3, GALR1, B4GALNT2, POU5F2, ZNF471, MTRFR, REL, ANKLE1, ZNF347, KLRD1, HYKK, ITK, FAM221A, SPATA6L, LRRC57,
WDPCP, AL023806.1, PLEKHD1, LCLAT1, GOLGA2P5, ZNF713, MTO1, ADGRF1, ZNF382, NIBAN3, INO80C, RNF125, CYB5R4, ZDHHC15, CA5A, ZKSCAN3, UNC80, KLHL6, TIGD1, ADAM32, SFXN2, EFCAB3, ZSCAN30, IGFL4, ZNF670-ZNF695,
KPNA5, OR7D2, NPFFR1, C2orf81, RP11-536C10.3, CTCFL, KIF6, TEX9, OPHN1, SHPRH, CEP43, ACSM2A, ZNF429, TMEM192, SFT2D2, SCART1, ZNF891, CFAP69, RP11-74M13.4, CLN5, WTIP, ZBTB8B, CHST12, ZNF431, APOL4,
FBXO15, RP11-386I23.1, ORC4, SIGLEC8, LRRTM4, TCAF2, SULT1B1, RP11-646I6.3, PARP15, CATSPERG, PEX26, CSPG4P12, MIPOL1, SPN, SMAD2, SLC37A2, PCDHA4, ZC3H11D, CATSPER2, PATE4, NPAP1, ZC3H12D, ABHD12B, ASTN2, ANXA13,
IYD, SPEF2, UGT1A1, SACK1F, TCF23, NWD1, ZFP14, ARHGAP15, TMEM212, ASB3, SLC22A25, CCDC122, ZNF780A, MAGI2, WHAMMP3, RP1-76C18.1, FCRL5, RP11-308D16.2, RBM28, FRRS1L, HCAR1, RP11-47I22.4, RP11-226E21.4, FAM227A, WHAMMP2,
TTC34, C12orf60, ODF2L, ZNF527, KIAA2012, SULT1C5P, ACBD7, ZNF37BP, TMC2, NXNL2, ALG11, DELEC1, TESPA1, SLC6A20, PPP5D1P, HTRA4, ZNF37A, PGBD2, LINC02898, HSD17B2, HLA-L, FMO5, DDHD1, BLOC1S6, EYS,
TOGARAM2, RILPL2, MACROD2, ZNF200, REDIC1, RGR, C4orf36, ZNF788P, FTO, XRCC2, ZNF480, CHP2, METTL21A, CCDC169, PRDM7, ACSBG1, SHC4, ANKRD36BP2, WDR93, BCAS3, EPPIN, SSBP2, C15orf40, CAPS, SCG3,
TRAPPC3L, RP11-484L7.2, TTC7B, POTEC, PDZD9, FOXL2NB, CFAP54, ADH4, CRYBB2P1, GYG2P1, MED9, B3GAT1, SRD5A1, ZBTB25, HTN1, SCAI, UTS2B, GOLGA8R, NCMAP, AGO3, CCDC144A, PDE12, RP5-1000K24.2, LRRK1, TMEM45A,
MOBP, CLLU1, MAB21L3, LRRC74B, BCL2L14, TBC1D8B, RP11-9J18.1, SH2D3A, ZNF660, POU2AF1, TSPAN10, CTD-2311M21.2, IQCF3, MORC4, ZNF101, MMS22L, CECR7, ZNF8, GFI1B, CA5B, SIGLEC10, RP11-749H20.3, NFX1, NEDD4, RP11-153M7.3,
KCNB1, MARVELD3, SPP2, CYP46A1, ACSM2B, KCNV1, CYSLTR1, AC073065.3, NTRK3, ACSF3, TRMT9B, PLPP2, ZNF571, CASP10, PON3, NANOGP1, STARD8, RAD51D, TPTE2P2, SERPINA10, CSMD3, MYO15A, CCSER1, CYP27C1, EFCAB12
